GOBP_EMBRYONIC_SKELETAL_SYSTEM_DEVELOPMENT
Homo sapiens, MSigDB 2026.2.Hs, GO biological process

embryonic skeletal system development

Exact source: GO:0048706

Members (63):
- SULF1 (sulfatase 1)
- XYLT1 (xylosyltransferase 1)
- MTHFD1L (methylenetetrahydrofolate dehydrogenase (NADP+ dependent) 1 like)
- DSCAML1 (DS cell adhesion molecule like 1)
- WNT9A (Wnt family member 9A)
- HOXB3 (homeobox B3)
- MEGF8 (multiple EGF like domains 8)
- COL1A1 (collagen type I alpha 1 chain)
- IRX5 (iroquois homeobox 5)
- HOXA4 (homeobox A4)
- HOXD4 (homeobox D4)
- CTDSPL2 (CTD small phosphatase like 2)
- OSR2 (odd-skipped related transciption factor 2)
- LHX1 (LIM homeobox 1)
- NIPBL (NIPBL cohesin loading factor)
- KIAA1217 (KIAA1217)
- TWIST1 (twist family bHLH transcription factor 1)
- PDGFRA (platelet derived growth factor receptor alpha)
- HOXD11 (homeobox D11)
- TBX1 (T-box transcription factor 1)
- COL2A1 (collagen type II alpha 1 chain)
- DLX1 (distal-less homeobox 1)
- FGFR2 (fibroblast growth factor receptor 2)
- SULF2 (sulfatase 2)
- HAND2 (heart and neural crest derivatives expressed 2)
- NOG (noggin)
- PCSK5 (proprotein convertase subtilisin/kexin type 5)
- EIF4A3 (eukaryotic translation initiation factor 4A3)
- TGFBR2 (transforming growth factor beta receptor 2)
- HOXB4 (homeobox B4)
- DEAF1 (DEAF1 transcription factor)
- HOXA2 (homeobox A2)
- OSR1 (odd-skipped related transcription factor 1)
- DLX2 (distal-less homeobox 2)
- MTHFD1 (methylenetetrahydrofolate dehydrogenase, cyclohydrolase and formyltetrahydrofolate synthetase 1)
- DLX4 (distal-less homeobox 4)
- HOXD9 (homeobox D9)
- DLX3 (distal-less homeobox 3)
- SLC2A10 (solute carrier family 2 member 10)
- HOXC11 (homeobox C11)
- HOXA3 (homeobox A3)
- TGFBR1 (transforming growth factor beta receptor 1)
- SIX1 (SIX homeobox 1)
- HOXB9 (homeobox B9)
- HOXD3 (homeobox D3)
- UCMA (upper zone of growth plate and cartilage matrix associated)
- CTNNB1 (catenin beta 1)
- RBP4 (retinol binding protein 4)
- HOXC9 (homeobox C9)
- HOXA11 (homeobox A11)
- EDNRA (endothelin receptor type A)
- HOXA9 (homeobox A9)
- FUZ (fuzzy planar cell polarity protein)
- SOX11 (SRY-box transcription factor 11)
- TFAP2A (transcription factor AP-2 alpha)
- DLX5 (distal-less homeobox 5)
- ALX1 (ALX homeobox 1)
- HOXA1 (homeobox A1)
- DLX6 (distal-less homeobox 6)
- WNT5A (Wnt family member 5A)
- DYNC2I1 (dynein 2 intermediate chain 1)
- WNT11 (Wnt family member 11)
- HOXC4 (homeobox C4)
